# Transcription: chromatin structure: other

Organism: Caenorhabditis elegans
Source: WormCat

Genes (12):
- him-5 (High Incidence of Males (increased X chromosome loss))
- unc-85 (putative histone chaperone asf-1)
- hpl-1 (Chromobox protein homolog hpl-1)
- spch-2 (SPerm CHromatin enriched)
- znf-706 (4F5 domain-containing protein;Small EDRK-rich factor-like N-terminal domain-containing protein)
- cec-4 (Chromo domain-containing protein cec-4)
- hira-1 (Protein HIRA;Protein HIRA-like C-terminal domain-containing protein)
- spch-1 (SPerm CHromatin enriched)
- cec-5 (Chromo domain-containing protein)
- hpl-2 (Chromobox protein homolog hpl-2)
- him-10 (Kinetochore protein Nuf2 homolog)
- morc-1 (ATPase morc-1)
